# maltose metabolic process (GO:0000023)

Organism: Homo sapiens
Source: miEAA, GO Annotations indirect mature

microRNAs (3):
hsa-miR-32-5p, hsa-miR-92a-3p, hsa-miR-92b-3p
